# Increased glucagon level

Organism: Homo sapiens
Source: DisGeNET, all sources
Class: Finding

Score 0.1 to 0.3 (6):
- CDKN1A (cyclin dependent kinase inhibitor 1A)
- CDKN1B (cyclin dependent kinase inhibitor 1B)
- CDKN2B (cyclin dependent kinase inhibitor 2B)
- CDKN2C (cyclin dependent kinase inhibitor 2C)
- GCGR (glucagon receptor)
- MEN1 (menin 1)

UMLS: C1295677
